Disease: Colorectal Neuroendocrine Carcinoma
Species: Homo sapiens
Database: DisGeNET, all sources
UMLS: C3272607
Class: Neoplastic Process

Score below 0.1, mostly text-mined (8):
- BRAF (B-Raf proto-oncogene, serine/threonine kinase)
- BCL2 (BCL2 apoptosis regulator)
- CDKN2A (cyclin dependent kinase inhibitor 2A)
- CHGA (chromogranin A)
- KRAS (KRas proto-oncogene, GTPase)
- MAP2K7 (mitogen-activated protein kinase kinase 7)
- SYP (synaptophysin)
- H3P10 (H3 histone pseudogene 10)
